Gene list: PMC9036065-Table8.XLSX-SP42 Vs SP LP7 Up-Targets
Species: Homo sapiens
Database: Enrichr library Rummagene signatures
Study: PMC9036065
Set type: gene sets mined from supplementary tables of open-access papers
Resource: https://rummagene.com/

Labelled up (42):
UGT1A7, NPPC, GRIN2B, IL17B, DHDH, KCNJ5, UGT1A10, MTA3, HAAO, UGT1A6, RCOR2, OTOS, UGT1A8, PPP1R15A, UGT1A9, HSD17B14, PUM2, RHOB, OSBP2, RTN3, SMTN, FGF21, PLEKHA4, ARHGEF37, BCAT2,
PCYOX1L, UGT1A5, UGT1A3, MORC2, CSNK1A1, FUT1, INPP5J, NUCB1, ATL3, TULP2, IZUMO1, MAMSTR, RASIP1, UGT1A1, SMARCAL1, ARHGAP32, UGT1A4
